# amino acid catabolic process

Organism: Caenorhabditis elegans
Source: Gene Ontology annotations
Aspect: biological process
Evidence codes: IEA electronic annotation

The chemical reactions and pathways resulting in the breakdown of amino acids, organic acids containing one or more amino substituents.

Genes annotated directly (1):
- prdh-1 (Proline dehydrogenase 1, mitochondrial): involved in, IEA

Further genes annotated to more specific terms (64):
aass-1, acdh-6, afmd-1, afmd-2, alh-6, alh-7, alh-8, amdh-1, B0250.5, bcat-1, bckd-1A, bckd-1B, C15B12.1, C15B12.8, C31H2.4, C32F10.8, cdo-1, cpin-1, daao-1, ddo-1, ddo-2, ddo-3, F08F3.4, F13G3.7, F54D5.7,
fah-1, gcsh-1, gcsh-2, gcst-1, gdh-1, gldc-1, glna-1, glna-2, glna-3, got-2.1, got-2.2, gst-42, gst-43, gta-1, haao-1, hach-1, haly-1, hgo-1, hpd-1, ivd-1, kmo-1, kynu-1, M04B2.4, mccc-1, mccc-2,
oatr-1, pah-1, R102.4, srdh-1, T09B4.8, T25B9.1, tatn-1, tdo-2, uroc-1, Y43C5B.3, Y44A6D.5, Y51H7C.9, Y53G8B.1, Y71G12B.10

Identifier: GO:0009063
Synonyms: amino acid breakdown; amino acid catabolism; amino acid degradation; cellular amino acid catabolic process
Parent terms: is a amino acid metabolic process; is a catabolic process
Child terms with annotated genes: L-arginine catabolic process (1); L-aspartate catabolic process (3); L-glutamate catabolic process (1); L-glutamine catabolic process (3); glycine catabolic process (5); L-histidine catabolic process (4); L-phenylalanine catabolic process (8); L-proline catabolic process (2); L-serine catabolic process (2); L-threonine catabolic process (5); L-tryptophan catabolic process (7); L-tyrosine catabolic process (4); branched-chain amino acid catabolic process (14); GABA catabolic process (2); L-cysteine catabolic process (1); L-lysine catabolic process (4); D-amino acid catabolic process (4); L-alanine catabolic process (2)
